Organism: Homo sapiens
Source: miEAA, miRTarBase mature

microRNAs (61):
- hsa-miR-508-5p
- hsa-miR-3153
- hsa-miR-6747-3p
- hsa-miR-6849-3p
- hsa-miR-8055
- hsa-miR-8081
- hsa-miR-4711-3p
- hsa-miR-129-5p
- hsa-miR-4534
- hsa-miR-4768-3p
- hsa-miR-5702
- hsa-miR-1281
- hsa-miR-196a-3p
- hsa-miR-766-3p
- hsa-miR-4722-3p
- hsa-miR-759
- hsa-miR-5586-3p
- hsa-miR-6733-5p
- hsa-miR-7703
- hsa-miR-4252
- hsa-miR-6720-5p
- hsa-miR-4485-5p
- hsa-miR-6864-3p
- hsa-miR-4435
- hsa-miR-6739-5p
- hsa-miR-4793-3p
- hsa-miR-873-3p
- hsa-miR-937-5p
- hsa-miR-6733-3p
- hsa-miR-1976
- hsa-miR-8082
- hsa-miR-3926
- hsa-miR-222-3p
- hsa-miR-4701-5p
- hsa-miR-3187-3p
- hsa-miR-4797-5p
- hsa-miR-588
- hsa-miR-497-3p
- hsa-miR-3672
- hsa-miR-4668-5p
- hsa-miR-627-5p
- hsa-miR-211-3p
- hsa-miR-498-5p
- hsa-miR-1247-3p
- hsa-miR-6512-3p
- hsa-miR-6801-5p
- hsa-miR-1303
- hsa-miR-4691-3p
- hsa-miR-6778-3p
- hsa-miR-5587-5p
- hsa-miR-4433a-3p
- hsa-miR-3135a
- hsa-miR-892a
- hsa-miR-4302
- hsa-miR-3157-5p
- hsa-miR-4279
- hsa-miR-4697-3p
- hsa-miR-6727-3p
- hsa-miR-7845-5p
- hsa-miR-548s
- hsa-miR-186-5p

microRNA set: KNSTRN
